Organism: Homo sapiens
Source: ChEA3 tissue library, pancreas
Content: genes co-expressed with the factor in samples of this tissue

Co-expressed genes (300):
C9orf85, ZNF595, ZNF708, EGFEM1P, ZNF626, RPL23AP87, ZNF141, NYAP2, ZNF273, ZNF682, BBIP1, RNF8, TRDMT1, ZNF430, QRSL1P3, NPAP1, ZNF674, C6orf163, RP11-731J8.1, PPHLN1, ZNF681, ADAM3A, CAMKMT, RP11-573M3.3, ZC3H8,
RP11-10G15.4, EFCAB10, ZNF91, RPL7P32, EBAG9, FAXC, GUSBP5, NDUFAF5, ZNF43, RPL3P11, MTCYBP14, RP11-244H3.4, MLLT10, ZNF721, RPS7P15, ZNF826P, RPS27AP1, RC3H1, CEP170P1, SUPT3H, ZNF660, SLC25A51, RP11-804M7.1, SEPTIN7P1, BTF3L4,
MTND1P32, ZFP82, TBC1D7, RTCA, SLC9C1, RPL21P43, SMKR1, ST13P10, RPL23AP3, OAZ3, WDR41, AC009362.2, UHRF2P1, CTB-134H23.3, STKLD1, CC2D2A, THAP10, MTRNR2L7, AC136289.1, ZNF799, ETFBKMT, RPL12P15, CFL1P1, ZNF461, RAB28,
PRDM5, PPIL3, RPL21P2, S100PBP, RP11-539G18.1, TAMM41, TRMO, RP4-814D15.1, SF3A3P1, RP11-226E21.4, PSTK, USH2A, RP11-420A21.1, RP11-330L19.2, HUS1, RPL21P42, UBE3D, RPL21P126, ETF1P2, LEAP2, SLC35F4, HNRNPA1P6, DTWD2, GRM7, LARP1P1,
RPL21P65, SREK1IP1, BMS1P17, SENP8, RP11-713H12.2, GTF2H5, RPL21P104, RP11-373E16.1, SPRTN, RP11-84O12.2, RP11-336N8.3, MTND4P16, RPL7P7, RPL17P33, PPID, ZNG1C, CNTD1, ZNF208, NACA2, HSPD1P11, RP11-220D10.1, CTD-2542C24.2, MDH1B, RPL21P33, CNEP1R1,
ZNF568, RP11-507M3.1, RPL23AP31, MED28, CYP3A43, CYP11A1, CENPP, RP11-353N4.5, KIAA1586, ZNF737, MTMR9, WDR20, SNX4, HSPD1P6, AC005086.1, LINS1, ASAH2, IARS2P1, METTL15, ZNF678, IRAK1BP1, RP3-406A7.3, ZNF675, POTEJ, MRPL44,
CIBAR1P2, RP3-522P13.1, KCNJ6, RP11-346I3.2, RP11-490K7.1, SAMD15, AURKAP1, MTFMT, NUDT6, ABI2, AC006445.7, SYNJ2BP-COX16, NOVA1, VSNL1, SLC6A16, ACSM6, AFG1L, RPL3P8, RP11-697N18.1, RPGRIP1L, NUDCD2, ZNF253, RP11-429P3.2, RPS27AP2, RPL21P103,
ZNF782, ANKRD13C-DT, RHBG, RP11-73B8.1, CYCSP38, ZNF583, NPM1P27, ZNF138, RP11-484L7.1, CNOT4, NACA4P, CTC-559E9.6, MED21, DICER1, RP4-701O16.5, RP11-687F6.4, RP11-722G7.1, RPL5P26, SIRT5, RPL21P107, HNRNPA1P35, IFT38, KRABD5, CYCSP23, RP11-9D8.1,
TOMM20P1, ENY2, RP11-33B1.1, RP11-30L15.4, TMEM68, ZCRB1, IAH1, LRP2BP, CCDC158, TRAPPC13, CSTL1, AC073610.5, ZNF567, DUSP19, RP11-483G21.3, MASP2, RPL23AP52, RPL21P66, CZIB, AC005176.2, LRRC34, TUT4, ZNF490, ACOT13, USP13,
SMIM8, METTL5, RPS4XP18, RPL21P106, RP11-112N19.1, ZNF680, SMCO1, CTD-2015H6.2, RP11-400K9.1, RPL21P71, WDR17, SAMD7, RPS3AP49, LRRC36, LIAS, CTD-2313J17.3, MTERF1, CCDC172, RPL21P136, FLVCR1, HNRNPA1P50, LRRC74B, AC010412.1, AC022405.1, RP11-212P7.1,
RMND1, HNRNPA1P24, ATP5PBP1, SUGT1, RPL23AP61, RPL23AP18, FXN, ASB18, AC090602.2, SPIN2A, TPTE2P2, RP1-281H8.3, BNIP3P25, RP11-466F5.4, APOF, RP11-3D23.1, MIA2, RP11-203L2.3, PHAX, C1GALT1C1L, INGX, MDS2, RNF32, RP11-69M1.3, FBLN7,
OTULIN, RPS27P14, ZNF527, HMGB1P39, PTGR2, BTBD10P2, ZNF100, RPS26P54, DPPA5P1, VPS26AP1, KSR2, RP11-345K20.2, ASGR1, RP11-365O16.5, TMEM220, RPL7P45, NLRP8, ZNF676, BRI3BPP1, CMC2, MTRNR2L12, ENPP6, TMEM242, MTHFD2L, RSU1P2

Transcription factor: ZNF85 (zinc finger protein 85)
